autosomal recessive congenital ichthyosis 2
Danio rerio, Alliance of Genome Resources disease annotations

An autosomal recessive congenital ichthyosis characterized by fine scales on the scalp, face, trunk and limbs, marked palmoplantar hyperlinearity, hyperkeratosis, acanthosis, mild hypergranulosis and thickened stratum corneum that has material basis in homozygous or compound heterozygous mutation in the ALOX12B gene on chromosome 17p13.

Identifier: DOID:0060710
Synonyms: ALOX12B-RELATED CONDITION; ARCI2; COLLODION BABY, SELF-HEALING; ichthyosiform erythroderma, BROCQ congenital, nonbullous form; NCIE1; Nonbullous congenital ichthyosiform erythroderma 1
Parent terms: is a autosomal recessive congenital ichthyosis
Evidence codes: IEA electronic annotation

Associated genes (2):
- zgc:152891 (zgc:152891): implicated via orthology, IEA based on ALOX12B (Hsa)
- si:dkey-17e16.9 (si:dkey-17e16.9): implicated via orthology, IEA based on ALOX12B (Hsa)
